# Torso signaling pathway (TORS)

Organism: Drosophila melanogaster
Source: FlyBase signaling pathways

Torso signaling pathway core components (TORS-C) (22):
- bcd (bicoid)
- cic (capicua)
- clos (closca)
- cnk (connector enhancer of ksr)
- csw (corkscrew)
- dos (daughter of sevenless)
- drk (downstream of receptor kinase)
- Dsor1 (Downstream of raf1)
- fs(1)M3 (female sterile (1) M3)
- fs(1)N (female sterile (1) Nasrat)
- gro (groucho)
- ksr (kinase suppressor of ras)
- Ptth (Prothoracicotropic hormone)
- Raf (Raf oncogene)
- Rap1 (Rap1 GTPase)
- Ras85D (Ras oncogene at 85D)
- rl (rolled)
- Shc (SHC-adaptor protein)
- Sos (Son of sevenless)
- tor (torso)
- trk (trunk)
- tsl (torso-like)

Positive regulators of torso signaling pathway (TORS-P) (2):
14-3-3zeta, Src64B

Negative regulators of torso signaling pathway (TORS-N) (7):
krz, sty, Cul3, vap, Hrs, gcl, RasGAP1

Identifier: FBgg0000934
Child terms with annotated genes: Torso signaling pathway core components (TORS-C) (22); Positive regulators of torso signaling pathway (TORS-P) (2); Negative regulators of torso signaling pathway (TORS-N) (7)
